# abnormality of the hallux

Organism: Homo sapiens
Source: Harmonizome dataset HPO Gene-Disease Associations
Set type: phenotype
Association: gene-phenotype associations by mapping disease genes to disease phenotypes
Measurement: association by data aggregation

This term applies for all abnormalities of the big toe, also called hallux. (Human Phenotype Ontology, HP_0001844)

Genes (74):
SCARF2, TCF12, BMP2, SATB2, SLC29A3, SMS, TP63, RFC2, TWIST1, FIG4, RBBP8, MGP, B3GALT6, RAB23, FAM20C, GLI3, IHH, NELFA, LMBR1, GTF2IRD1, GJA1, BAZ1B, DYRK1A, LETM1, HYLS1,
SF3B4, NSD2, PRKAR1A, NAA10, ATL3, TBL2, NEK1, SUMF1, CREBBP, GATA4, UBE2A, KIF7, FLNA, ABCC9, MED12, EP300, FGF10, FGFR2, CANT1, HOXA13, EFNB1, GTF2I, BMPR1B, COL5A2, FGFR3,
COL1A1, NPR2, HSPB8, SLC16A2, SALL4, ROR2, ELN, AKT1, ACVR1, LIMK1, KCNJ8, HSPB1, SALL1, HOXD13, GNE, PTEN, COL5A1, GDF5, SHH, MIPOL1, FGFR1, IL11RA, NOG, CLIP2

Link: http://compbio.charite.de/hpoweb/showterm?id=HP:0001844
